Compound: Trypan blue free acid
Species: Homo sapiens
Database: Probes & Drugs

Targets (7):
- FFP: biochemical pActivity 4.95
- HTT (huntingtin): biochemical pActivity 7.7
- KMT2A (lysine methyltransferase 2A): biochemical pActivity 5.18
- MEN1 (menin 1): biochemical pActivity 5.18
- PTP1: biochemical pActivity 5.13
- PTPN1 (protein tyrosine phosphatase non-receptor type 1): inhibitor; biochemical pActivity 5.41
- RORC (RAR related orphan receptor C): biochemical pActivity 4.88
